Organism: Sus scrofa
Source: Gene Ontology annotations
Aspect: biological process
Evidence codes: IBA biological aspect of ancestor; IEA electronic annotation; ISS sequence or structural similarity

Genes annotated directly (4):
- APH1A (aph-1 homolog A, gamma-secretase subunit): involved in, IBA; IEA
- APH1B (aph-1 homolog B, gamma-secretase subunit): involved in, IBA; IEA
- PSEN1 (presenilin 1): involved in, IBA; IEA
- PSEN2 (presenilin 2): involved in, IEA; ISS; IBA

Genes annotated directly: involved in, IEA (4):
- ABCA7 (ATP binding cassette subfamily A member 7)
- BACE1 (beta-secretase 1)
- NCSTN (nicastrin)
- PSENEN (presenilin enhancer, gamma-secretase subunit)

GO term: amyloid-beta formation
The generation of amyloid-beta by cleavage of the amyloid precursor protein (APP).
Identifier: GO:0034205
Synonyms: beta-amyloid formation; beta-amyloid polypeptide formation from amyloid precursor protein; beta-amyloid polypeptide formation from APP
Parent terms: is a amyloid precursor protein catabolic process; is a amyloid-beta metabolic process
